Set: GOBP_CENP_A_CONTAINING_CHROMATIN_ASSEMBLY
Species: Mus musculus
Database: MSigDB 2026.2.Mm, GO biological process
Description: CENP-A containing chromatin assembly
Exact source: GO:0034080

Members (10):
Oip5 Nasp Mis18bp1 Cenpp Cenpa Cenpi Hjurp Mis18a Cenpn Itgb3bp
